ornithine decarboxylase inhibitor activity
Aspergillus nidulans FGSC A4, Gene Ontology annotations

Binds to and stops, prevents or reduces the activity of ornithine decarboxylase.

Identifier: GO:0008073
Parent terms: is a enzyme inhibitor activity; is a ornithine decarboxylase regulator activity
Aspect: molecular function
Evidence codes: IBA biological aspect of ancestor; IEA electronic annotation

Genes annotated directly (1):
- ANIA_07432 (ornithine decarboxylase antizyme): enables, IBA; IEA
